Disease: Beta-Aminoisobutyric Acid, Urinary Excretion of
Species: Rattus norvegicus
Database: Rat Genome Database disease ontology annotations
Identifier: DOID:9008474
Synonyms: BAIB Urinary Excretion; Hyper-Beta-Aminoisobutyric Aciduria
Parent terms: is a amino acid metabolic disorder
Evidence codes: ISO sequence orthology

Genes annotated directly (1):
- Agxt2 (alanine-glyoxylate aminotransferase 2): ISO from OMIM; ISO from ClinVar PMID:25741868
